# 15834136-Table6

Organism: Homo sapiens
Source: Harmonizome dataset GeneSigDB Published Gene Signatures
Set type: PubMedID
Association: gene-PubMedID associations by PubMedID of publication reporting gene signature
Measurement: association by data aggregation

Genes (8):
IGFBP1, IGFBP3, IGFBP5, IGF1R, IGFBP6, IGF1, IGFBP4, IGFBP2

Study: PMID:15834136
Link: http://genesigdb.org/genesigdb/signaturedetail.jsp?signatureId=15834136-Table6
